Disease: Combined immunodeficiency-lymphopenia-cancer predisposing syndrome due to AIOLOS deficiency
Species: Homo sapiens
Database: Orphanet rare diseases and associated genes
Identifier: ORPHA:699593
Parent terms: is a Combined immunodeficiency-cancer predisposing syndrome due to AIOLOS deficiency

Associated genes (1):
- IKZF3 (IKAROS family zinc finger 3): disease-causing germline mutation(s), PMID:34155405
